microRNA set: UAGAUUC
Species: Arabidopsis thaliana
Database: miEAA, miRBase Seed family mature

microRNAs (1):
ath-miR403-3p
